MRE11A
Homo sapiens, Harmonizome dataset NURSA Protein-Protein Interactions

MRE11 meiotic recombination 11 homolog A (S. cerevisiae). This gene encodes a nuclear protein involved in homologous recombination, telomere length maintenance, and DNA double-strand break repair. By itself, the protein has 3' to 5' exonuclease activity and endonuclease activity. The protein forms a complex with the RAD50 homolog; this complex is required for nonhomologous joining of DNA ends and possesses increased single-stranded DNA endonuclease and 3' to 5' exonuclease activities. In conjunction with a DNA ligase, this protein promotes the joining of noncomplementary ends in vitro using short homologies near the ends of the DNA fragments. This gene has a pseudogene on chromosome 3. Alternative splicing of this gene results in two transcript variants encoding different isoforms. [provided by RefSeq, Jul 2008] (NCBI Entrez Gene Database, 4361)

Link: http://www.ncbi.nlm.nih.gov/gene/4361
Set type: interacting protein
Association: protein-protein associations by co-occurrence of proteins in complexes recovered using IP-MS
Measurement: protein complex by immuno-precipitation followed by mass spectrometry

Genes (2):
RAD50 NBN
